Organism: Homo sapiens
Source: Alliance of Genome Resources disease annotations
Evidence codes: IAGP association of genotype and phenotype

Associated genes (1):
- VRK1 (VRK serine/threonine kinase 1): implicated, IAGP

Disease: pontocerebellar hypoplasia type 1A
A pontocerebellar hypoplasia that is characterized by central and peripheral motor dysfunction, hypotonia, spasticity and failure to thrive, has material basis in homozygous or compound heterozygous mutation in the VRK1 gene.
Identifier: DOID:0060265
Synonyms: PCH1A; pontocerebellar hypoplasia with anterior horn cell disease; pontocerebellar hypoplasia with infantile spinal muscular atrophy
Parent terms: is a autosomal recessive disease; is a pontocerebellar hypoplasia type 1
